# glucocorticoid metabolic process (GO:0008211)

Organism: Homo sapiens
Source: miEAA, GO Annotations indirect mature

microRNAs (15):
hsa-miR-1250-3p, hsa-miR-153-5p, hsa-miR-186-5p, hsa-miR-1909-5p, hsa-miR-190a-3p, hsa-miR-3161, hsa-miR-3174, hsa-miR-323a-3p, hsa-miR-3606-5p, hsa-miR-484, hsa-miR-5694, hsa-miR-599, hsa-miR-921, hsa-miR-92a-3p, hsa-miR-93-3p
